Organism: Homo sapiens
Source: DSigDB
Evidence: approved drug, PubChem bioassay activity

Targets (35):
- ABCB1 (ATP binding cassette subfamily B member 1)
- ADRA1D (adrenoceptor alpha 1D): IC50 0.306 uM
- ADRA2A (adrenoceptor alpha 2A): IC50 1.314 uM
- ADRA2B (adrenoceptor alpha 2B): IC50 0.558 uM
- ADRA2C (adrenoceptor alpha 2C): IC50 3.174 uM
- CHRM1 (cholinergic receptor muscarinic 1): IC50 1.192 uM
- CHRM2 (cholinergic receptor muscarinic 2): IC50 2.623 uM
- CHRM3 (cholinergic receptor muscarinic 3): IC50 1.781 uM
- CHRM4 (cholinergic receptor muscarinic 4): IC50 1.737 uM
- CHRM5 (cholinergic receptor muscarinic 5): IC50 0.856 uM
- CYP19A1 (cytochrome P450 family 19 subfamily A member 1): Potency 17.2289 uM
- CYP1A2 (cytochrome P450 family 1 subfamily A member 2)
- CYP2D6 (cytochrome P450 family 2 subfamily D member 6 (gene/pseudogene)): Potency 3.9811 uM; IC50 10.0 uM
- DRD1 (dopamine receptor D1): IC50 0.392 uM; Potency 1.2589 uM
- DRD2 (dopamine receptor D2): IC50 0.2 uM
- DRD3 (dopamine receptor D3): IC50 0.134 uM
- DRD4 (dopamine receptor D4): Ki 0.034 uM
- DRD5 (dopamine receptor D5)
- ESR1 (estrogen receptor 1): Potency 11.8832 uM; ER Potency (uM) 20.3361 uM
- HRH1 (histamine receptor H1): IC50 0.099 uM
- HTR1A (5-hydroxytryptamine receptor 1A): Ki 0.221 uM
- HTR2A (5-hydroxytryptamine receptor 2A): IC50 0.00155 uM; Ki 0.00177 uM
- HTR2B (5-hydroxytryptamine receptor 2B): IC50 0.01 uM
- HTR2C (5-hydroxytryptamine receptor 2C): IC50 0.00379 uM
- HTR6 (5-hydroxytryptamine receptor 6): IC50 0.076 uM
- HTR7 (5-hydroxytryptamine receptor 7): Ki 0.5 uM
- HTT (huntingtin)
- KCNH2 (potassium voltage-gated channel subfamily H member 2): Potency 10.0 uM
- NR3C1 (nuclear receptor subfamily 3 group C member 1): Potency 18.9959 uM
- SLC6A2 (solute carrier family 6 member 2): IC50 0.013 uM
- SLC6A4 (solute carrier family 6 member 4): IC50 0.034 uM
- TDP1 (tyrosyl-DNA phosphodiesterase 1): Potency 7.3078 uM; Potency 14.581 uM
- THPO (thrombopoietin): Potency 10.0 uM
- TP53 (tumor protein p53): Potency 12.5893 uM
- VDR (vitamin D receptor): Potency 50.1187 uM

Compound: amoxapine
